Set: COG7-CDG ORPHA:79333
Species: Homo sapiens
Database: Enrichr library Orphanet Augmented 2021
Set type: genes associated with a disease
Resource: http://www.orphadata.org/

Genes (101):
IFT43, DNPEP, KIAA0319L, UBA1, PPIL2, BUD23, FCSK, TMEM214, HOOK2, POMT1, FAM120B, ABCF3, MOV10, LRRC56, TUT1, ABCB8, LMF1, CDK5RAP3, COG4, ALG12, DDX56, TMEM94, PIGO, SEC16A, PPOX,
AAAS, PEX14, KATNIP, IFT140, DOLK, PIGT, COQ6, PHKG2, MSTO1, CUL7, PIGG, GLB1L, ABHD11, GALNS, METTL25B, COPG1, TECR, SIL1, IFT46, GMPPA, IPO13, ANKRD52, NCSTN, MBTPS1, IFT122,
EIF2B4, PI4KB, INTS3, POMGNT1, MKS1, TM9SF1, HACL2, MROH1, MOGS, LRRC23, URGCP, ARFIP2, ATP13A1, TM9SF4, DNAAF8, RABL2B, WDR73, PIAS3, STK36, UCKL1, IFT172, ACOX3, ERGIC3, GORASP2, MTG1,
RIBC1, PDXDC1, STK11IP, CLBA1, PRPF6, MUC1, VPS52, CFAP157, RUSF1, CSNK1D, RABGGTA, COG7, POR, PIGU, ACAD9, DRC4, TCTN3, MAN1B1, DPAGT1, GBF1, SYVN1, PAN2, EDC3, EIF3C, SRRM2,
LRRC46
